# Islands of Calleja

Organism: Mus musculus
Source: Enrichr library Allen Brain Atlas
Set type: genes expressed above or below the brain average in a brain structure
Resource: http://www.brain-map.org/

Up-regulated or higher (301):
Aadac, Abcc6, Abcg2, Adam12, Adat2, Adcy5, Adora2a, Ahsg, Aldh1l2, Aqp7, Arg2, Arhgap10, Arl6, Armc2, Aspn, Atxn1, Bcl11b, Bcr, Bet1, Bmper, Bsnd, Btn2a2, C10ORF10, C19ORF47, C1qtnf3,
Cacna1h, Cacna2d3, Calr3, Cbr3, Ccdc146, Cckar, Ccl19, Ccm2, Ccnb1, Ccrl2, Cd3d, Cdc42ep3, Cdhr3, Cdk19, Cdk20, Cdx4, Chad, Chmp1b, Chn2, Chrm4, Clhc1, Clip4, Cln3, Cmtm7, Cnfn,
Cnot6l, Cog8, Col5a2, Cox15, Crabp2, Crybg3, Cxcl10, Cxcl13, Cxcl14, Cyp26a1, CYP3A7, D2hgdh, Ddx5, Degs2, Dlx6, Dmbt1, Dmrt1, Dnmbp, Dpp4, Dppa4, Dpyd, Drd1, Drd2, Drd3, E2f2,
Ebf4, Efhc1, Efhc2, Efhd1, Enox2, Ercc8, Erlin1, Eya2, F2, Fastkd5, Fbxo8, Fcf1, Fcgr2b, Fgf8, Fgl2, Filip1, Flrt3, Flt3l, Foxl1, G3bp1, Gadd45b, Gbx1, Gcnt3, Gdpd3, Gmnn,
Gnal, Gng7, Gpbar1, Gpr149, Gpr6, Gpr83, Gpr88, Gprin3, Gpx6, Grap2, Gucy1a1, Gucy2d, Hand1, Haus4, Hfm1, Hhat, Hscb, Hsd3b1, Hsd3b7, Htr1b, Htr3b, Iapp, Il17b, Il17f, Il2rg,
Inf2, Insl5, Irak3, Isl1, Islr, Itga2, Itgb8, Kcna5, KIAA1751, Klhl10, Kprp, Krt14, Lamb2, Lamc3, Lenep, Lhx6, Lingo3, Lipt1, Lox, Lrrc38, Lrrc42, Lrrc63, Lrrk2, Map3k1, Matn1,
Mc4r, Mchr1, Mcm4, MGC50722, Mn1, Mogat1, Mro, Ms4a8a, Myo1b, MZT2A, Nab2, Nanos1, Neu4, Nfxl1, Nipsnap3a, Nlrp9b, Npffr2, Npy1r, Nr2c2ap, Nrg4, Nrp2, Nrtn, Ntrk1, Nts, Nudcd2,
Nufip1, Nufip2, Nup93, Nupr1, OR7C1, Orc5, Osbpl8, Otof, Padi4, Pah, Panx3, Papolb, Pard3, Pbld1, Pcdha6, Pcdhga7, Pde10a, Pde7b, Pde8b, Pdia5, Pdik1l, Pdyn, Pebp4, Peli1, Peli2,
Penk, Per2, Pik3c2b, Pitpnm2, Plac1, Pold1, Pou3f4, Ppp1r2, Ppp1r7, Prr15l, Prss36, Psapl1, Psma8, Pttg1ip, Pus10, Pwp1, Rarb, Rasd2, Rasgrp2, Rem2, Rgs9, Ric8b, Rnasel, Robo1, Rps6ka5,
Rsu1, Rtl3, Rubcnl, Rwdd2b, Ryr1, Sass6, Scara5, Sema5b, Serpina9, Sertad4, Sft2d2, Sgcd, Sh2d5, Sh3tc1, Shq1, Shroom1, Slamf9, Slc1a7, Slc22a2, SLC22A24, Slc22a3, Slc25a24, Slc25a32, Slc26a5, Slc5a11,
Slc6a18, Slc6a6, Smg5, Smtn, Smurf2, Snx11, Snx20, Snx25, Spata13, Stil, Strn, Svbp, Syt6, Sytl5, Tac1, Tacr1, Tap1, Tbc1d10c, Tbc1d16, Tbc1d8, Tcf15, Tcf21, Tesc, Tiam1, Tmem125,
Tmem161b, Tmem213, Tmem239, Tmod1, Tmtc1, Tmtc2, Tomm70a, Trat1, Trim21, Trps1, Tsga13, Ttc29, Ung, Upb1, Utrn, Vav1, Vil1, Vpreb3, Vrk2, Wdpcp, Wfs1, Wnt2, Zbed3, Zcrb1, Zdhhc4,
Zswim6

Down-regulated or lower (300):
Caskin1 Cnrip1 Adcyap1 Dock9 Hdac3 Sh3gl2 Rragc C11ORF95 Ift81 Kif7 Ctsb Pdcd6ip Ywhaq Otx2 Lig3 Bend6 Trim3 Daam2 Ifi35 Ring1 Capns1 Fgf13 Cct6a Ankrd24 Psmc1
Rpa1 Sdcbp Tmem59l Tmem150c Naxe Efna5 Des Tmem25 Cpd Sh2d3c Npdc1 Ate1 Nectin3 Klhdc10 Plcl1 Apba1 Cdk5rap2 Chst8 Tbc1d1 Hspa8 Polr2f Calb2 Slc2a6 Tcea2 Anln
Slc35b1 Tsen2 Fggy L1cam Slc12a2 Grm8 Unc5b Zfp512 Aifm3 Gbf1 Sv2b Bcap31 Rpl26 Stmn2 Slc16a1 Fgfr2 Ly6e Rps6 Nkain2 Tle6 Cbln2 Phgdh Stk31 Ubr4 Slit2
Csf1 Gria4 Kctd3 Optn Jam3 Gga3 Psd4 Cops6 Glrb Npas1 Elavl1 Fnbp1 Cadps Cd82 Mtss2 Zcchc2 Clcn6 Flywch2 Fads3 Mapk11 RPS4Y1 Me1 Kcnj6 Nrn1 C12ORF43
Il10ra Flnb Os9 Dstn Col15a1 Kif5a Stk25 Kndc1 Cacna1g Cadm4 Cbln1 Cadm3 Plxnb3 Etnk2 Dip2a Preb Rabac1 Srp19 Fkbp4 Ttc19 Crkl Rere Glb1 Cdc7 Cnnm2
Abhd8 Agpat4 Zbtb6 Kcna2 Clasp1 Tollip Lgmn Tmem145 Nfic Ppard Tbc1d24 Adipor2 Plxna3 Nprl3 Hsp90b1 Astn2 Mpdz Thy1 Ano10 Atp8a2 Ltn1 Sqle Ttll7 Cars1 Tbc1d19
Pgap4 Insig1 Gnas Cd81 Nid1 Septin7 Alkbh6 Rps8 Itsn1 Slc2a2 Grik1 Serpini1 Zeb2 Chgb Caprin1 Cast Kif5c Scg3 Abca2 Fasn Glis3 Mcam Hes3 Nap1l3 Gpx4
Lsamp Zfp608 Bicdl1 Gdpd2 Crls1 Flot2 C2ORF72 Rdx Pex5l Slc8a1 Emb Uncx Odf2 Ypel4 Septin9 Nfasc Zbtb4 Ctif Aldh7a1 Pomp Cd93 Mtch2 Lamtor2 Hmbox1 Mast1
Zmat4 Psme3ip1 Spns2 Scarb2 Bdnf Crim1 Kif1a C2cd2 Ncald Lepr Fxyd7 Nars1 Septin3 Ucn3 Veph1 Pcdhgc4 Lamp1 Flt3 Mastl Ctps1 Diaph3 Nol10 6430548M08Rik Cdh22 Polr2a
Itpk1 Elp1 Htra2 Lnx1 Kif3c Mtrr Rgs5 Adcy4 Cox18 Igfbp5 Slc25a36 Iqsec1 Clk3 Elovl7 Cd83 Rora Pnliprp1 Snx32 Psma5 Phf20 Pla2g7 KIAA1244 UTP14C Ift122 Kcnc2
Atg4b Rps10 Kansl3 Ehmt2 Nckipsd Enpp2 Cmas G6pc3 Tfam Paqr8 Thsd4 Ndufa6 Cnn3 Clk1 Nrip2 Klhdc2 Hmx3 Gak Cct8 Polh Hk1 Limk1 Grid2ip Tubb2b Dnajc6
Kif5b Sat2 Aatk Hsh2d Hdac7 Peds1 Smyd2 Wscd1 Atp6v1g2 Hdx TUBA3E Psmb7 Ankrd13d Uqcr11 Fyttd1 Fam149a Zmat2 Ebf3 Maea Sncg Hjurp Bach1 Pgm2l1 Kcnj3 Bcat1
